Organism: Homo sapiens
Source: Enrichr library Jensen COMPARTMENTS
Set type: proteins located in a subcellular compartment
Resource: http://compartments.jensenlab.org/

Genes (13):
ANXA7 CD63 CYBB FUT4 ITGAM ITGAV LYZ MT-CYB NCF1 NCF2 PTPA RAP1A SELP

Set: Specific granule membrane
